Structure: dentate gyrus layer
Species: Mus musculus
Database: Alliance of Genome Resources curated wild-type expression
Identifier: EMAPA:35278
Parent terms: part of dentate gyrus
Child terms with annotated genes: dentate gyrus granule cell layer (244); dentate gyrus molecular layer (58); dentate gyrus polymorphic layer (24); dentate gyrus pyramidal layer (2)
Aspect: anatomical structure

Genes expressed here (12):
- Reln (reelin): (TS28, RNA in situ) PMID:9182958
- Zfhx2os (zinc finger homeobox 2, opposite strand): (TS28, RNA in situ) PMID:16257534
- Tenm4 (teneurin transmembrane protein 4): (TS28, immunohistochemistry) PMID:12915301
- Tenm2 (teneurin transmembrane protein 2): (TS28, immunohistochemistry) PMID:12915301
- Cxcl12 (C-X-C motif chemokine ligand 12): (TS28, RNA in situ) PMID:11983855
- Cadps2 (Ca2+-dependent activator protein for secretion 2): (TS28, immunohistochemistry) PMID:16506193
- Ppp1r16b (protein phosphatase 1, regulatory subunit 16B): (TS28, RNA in situ) PMID:12638124
- Neo1 (neogenin): (TS28, RNA in situ) PMID:23457482
- Ntrk2 (neurotrophic tyrosine kinase, receptor, type 2): (TS28, RNA in situ) PMID:2171894
- Gfap (glial fibrillary acidic protein): (TS28, immunohistochemistry) PMID:15977177
- Tbata (thymus, brain and testes associated): (TS28, immunohistochemistry) PMID:17961552
- Cxcr4 (C-X-C motif chemokine receptor 4): (TS28, RNA in situ) PMID:11983855

Further genes annotated to more specific terms (259):
4933409K07Rik, Abhd2, Acp2, Acsl4, Adam33, Adgrl1, Adgrl2, Adgrl3, Als2, Ankrd6, Arhgap15, Arx, Auts2, Axin2, B4galt2, B4galt5, Brpf1, C030029H13Rik, Cadps, Calb1, Calb2, Caln1, Calu, Camk1, Camk1d,
Camk1g, Cbln2, Ccnd1, Ccnd2, Cd164, Cd24a, Cdh10, Cdh11, Cdh12, Cdh18, Cdh19, Cdh20, Cdh22, Cdh24, Cdh6, Cdh7, Cdh8, Cdh9, Cdkl5, Cdnf, Celsr2, Chl1, Ckap2l, Clcn3, Cln3,
Cln5, Cln8, Cntn2, Cntn5, Cplx2, Crbn, Crybb2, Cul5, Cyfip1, Cygb, Cyp46a1, Dact1, Dbn1, Dcx, Ddx3x, Disc1, Dixdc1, Dner, Draxin, Dscam, Dscaml1, Eef2k, Elmo1, Elmo2, Elmod1,
Eml4, Emx1, Emx2, Epha5, Epop, Ern1, Extl3, Fam3c, Fez1, Fibcd1, Fkbp15, Fmn2, Foxo1, Fzd9, Gad1, Gas1, Gjc2, Gnao1, Gpr12, Gpr155, Gprin1, Hcn1, Hcn2, Hcn4, Herc2,
Hmgb1, Hspb8, Igfbpl1, Il17b, Inka2, Jph3, Jph4, Kcnip1, Kcnip2, Kcnip3, Kcnip4, Kirrel1, Kirrel3, Kmt5b, L1cam, Lingo1, Lncenc1, Lrrc14, Lrrk2, Lrrtm1, Lrrtm2, Lrrtm3, Lrrtm4, Maco1, Macrod2,
Manf, Mapk4, Mbnl2, Mef2a, Mef2d, Mpp4, Mrtfa, Mycbp2, Nanos1, Nav1, Ncam1, Ncs1, Ndn, Ndrg2, Nes, Neurod1, Neurod2, Neurog3, Nexmif, Nfia, Nfib, Nme1, Npas2, Npy1r, Npy2r,
Npy5r, Nr2c2, Ntn4, Nwd1, Omg, Ophn1, Ostf1, Parp1, Parp9, Pax6, Pcdha10, Pcdha11, Pcdha12, Pcdha4, Pcdha5, Pcdha6, Pcdha7, Pcdha9, Pcna, Pde11a, Phc2, Pip4k2b, Pip4k2c, Pip5k1b, Pip5k1c,
Pitpnc1, Pitpnm1, Pitpnm2, Plagl1, Plp1, Plppr5, Plxna2, Plxna3, Plxna4, Plxnb1, Plxnd1, Pmm1, Pmm2, Pnck, Pnpla6, Pou6f1, Ppfia1, Ppfia3, Ppfia4, Ppp1r9b, Ppp2r5b, Ppt1, Prkar1a, Prkar2a, Prmt8,
Prox1, Prune1, Psd3, Ptprd, Ptprz1, Pvalb, Rbfox3, Rcan1, Rgma, Rgmb, Rrp15, Rtn4r, Rtn4rl1, Rtn4rl2, S1pr1, Sema3c, Sema4f, Septin1, Shisa9, Slc12a5, Slc17a5, Slc17a7, Slc1a2, Slc1a3, Slc29a4,
Slc2a4, Slc30a3, Slc32a1, Slit3, Smarca1, Sox11, Sox4, Sox4os, Sparc, Spire1, Sptan1, Tcf12, Tenm1, Tenm3, Tiam2, Tnc, Tnk2, Tpp1, Trerf1, Trim2, Trmt1l, Trpc4, Tsc22d4, Tspan5, Tub,
Unc5a, Unc5b, Unc5c, Unc5d, Uri1, Utp3, Vbp1, Zfhx2, Zfp24
